microRNA set: ABHD10
Species: Homo sapiens
Database: miEAA, miRTarBase mature

microRNAs (12):
hsa-miR-136-5p hsa-miR-16-5p hsa-miR-3606-3p hsa-miR-3671 hsa-miR-4766-5p hsa-miR-513a-3p hsa-miR-513c-3p hsa-miR-515-5p hsa-miR-519e-5p hsa-miR-607 hsa-miR-629-3p hsa-miR-6884-3p
